# choline binding

Organism: Sus scrofa
Source: Gene Ontology annotations
Aspect: molecular function
Evidence codes: IEA electronic annotation

Binding to choline, the amine 2-hydroxy-N,N,N-trimethylethanaminium.

Genes annotated directly (1):
- FLVCR2 (FLVCR heme transporter 2): enables, IEA

Identifier: GO:0033265
Parent terms: is a cation binding
